Organism: Homo sapiens
Source: Harmonizome dataset Klijn et al., Nat. Biotechnol., 2015 Cell Line Gene Expression Profiles
Set type: cell line
Association: gene-cell line associations by differential expression of gene across cell lines
Measurement: gene expression by RNA-seq

High expression (1642):
PHF8, TMEM201, MT1F, LOC646719, PKD1L3, ENO1-AS1, WRAP73, ZNF254, SPEN-AS1, ZNF493, PDCL, ZNF322, CENPS-CORT, ZNF484, CENPS, ZNF91, DNALI1, ZNF367, DYNC2I2, CASZ1, PER3, MTOR, SPEN, GARRE1, ZNF708,
PHF13, ACBD7, PHF2, RMI1, DDI2, SMC2, STPG1, CMIP, CAMK1D, STMN1, RBBP4, MARCHF6, LOC100293044, EXOSC10, SF3A3, SLC26A5, NIPBL, CCNE2, ZNF726, ING4, ATF7IP, PEX14, LZIC, PABIR1, AIRIM,
CDCA8, AK9, CEP104, MTF1, MEAF6, CHRM4, ZNF510, KIF1B, MASP2, TARDBP, NSD3, WDR31, TXLNA, SNIP1, ZFP69B, PUM1, ARHGAP44, CAMTA1, IQCC, ODF2, UBA2, ARID1B, CDK19, EPC2, ZBTB6,
CDKN1B, NCBP1, BSDC1, URB2, NCAPD2, CBFA2T2, ZNF585A, ZNF738, ZDHHC13, CLSPN, ZNF681, NNT-AS1, ING1, EXO5, DRC1, C1orf122, MYCL, TMC2, C1QL3, CREBL2, ANKRD65, ZNF684, ZBTB17, EFHC1, IPO5P1,
H2AC11, SERGEF, PPIEL, LOC100130219, STYK1, EPB41, LOC728024, CEP85, TIGD3, UBE4B, ZFP14, PARK7, INIP, OSCP1, YRDC, ZFP69, SLC25A33, SLC36A4, DNAJC16, ZBED5, DDHD2, AMN1, RPTOR, CTNNBIP1, TENT4A,
NT5C1B, CDIPTOSP, HNRNPU, RAD51AP1, RAB12, ZNF571, CORT, ACYP1, CFAP43, LOH12CR2, DIPK2A, MANEAL, TRIT1, ARHGAP33, LINC00526, GPR19, GRIN2C, ZNF302, LRRC47, ZNF75A, DYRK1B, LOC728752, CHD6, EID2B, MCF2L2,
ZNF181, MAK, MDH1B, LOC100288842, SINHCAF, TBCB, SMC5-DT, ESPN, SYNC, HMGN2, ZNF483, PROSER3, AGO3, C2CD5, BRD3OS, BRD3, MIR3917, CHD4, CCDC40, MRTFB, RLF, RHNO1, ZNF19, DNAJC11, ZNF146,
PAN3, GNL2, ZNF260, VAV2, ZNF607, RAP2A, AKIRIN1, CNKSR3, TRIM36, GNB1, PTOV1-AS1, ZNF76, ZNF507, KIAA2013, UTP11, THAP3, SNRNP48, CCSER2, RC3H2, FBXO5, WDTC1, MAPK8, CEP78, PTAR1, BMP8B,
AK7, POLR2I, CACFD1, MFSD2A, LOC100507577, CENPF, RALGPS1, RCC2, RECQL, PIP4P1, ZNF850, DFFB, CCNT2, FAR1, NDUFS5, LOC100130027, ENO1, SNHG10, EIF4G3, ZBTB35, GUSBP2, OTUD6B-AS1, SIAH1, ZNF567, TMEM39B,
GRIN3A, USP20, SRSF5, SECISBP2, HP1BP3, DYDC2, LMBRD2, CHRNA10, USP37, CDK5RAP2, COQ7, ZNF599, C1QTNF3-AMACR, IMMP1L, HACE1, IFT80, TMEM200B, LOC100506730, GJA9-MYCBP, SCNN1A, ZNF436-AS1, CCDC30, MYCBP, DPY19L3, S100PBP,
DDX11-AS1, EFR3B, ELF2, RTBDN, AMACR, KIFC1, HAUS5, HSBP1, ALMS1P1, SRP9, H2BC21, PAIP2B, ZNF713, CDKN2D, GKAP1, TPD52, SMYD3, ALMS1, ZMYM2, SMIM12, ANKRD53, ZNF24, LRBA, KDM5A, RTN3,
SAMD4B, PHIP, ZFP30, INPPL1, PAN3-AS1, ZBTB48, SMC5, CASP8AP2, DNAH10, LOC100127974, PAIP1, FANCC, TAF2, CSTPP1, PSENEN, SLC35E2A, RIMOC1, RNF187, PYROXD1, MAD2L2, KATNIP, MBIP, LOC100129361, RICTOR, HSPH1,
LOC100128105, CATSPERG, OSER1-DT, PPIE, ZNF517, EXOC5, ZNF384, KIAA0586, HYLS1, CHN2, NUP188, ICA1, EIF4G2, MARCKSL1, CAP1, RAB2B, TTC23L, C9orf163, ARL6IP1, SPIN4, FIG4, SOCS4, SPATA33, MAGOHB, ZNF664,
GMDS-DT, GAREM1, MORN1, MTMR9LP, ARHGEF7, ZNF100, ZMPSTE24, PTER, H2BC17, MIR937, OTULINL, CEP162, ASRGL1, CFAP119, FRK, LOC646903, LOC730183, ZIC2, SH3GLB2, CLK1, SMG7-AS1, H2BC11, DERA, ZNF585B, DNAL1,
TSPYL4, ASH2L, CACNA1A, NAALADL1, ERV3-1, TP73, LRRIQ3, SRM, H2BC15, ZNF875, DPF1, NPHP4, HES6, CCP110, WDR19, TIA1, PRRC2B, TULP3, SPATA17, GNG4, NEBL, FAM120A2P, IPO8, C1QTNF3, ARL6IP6,
C9orf78, TOB2P1, ANKRD6, SCRIB, OBI1, ENKD1, ZNF436, CCDC162P, PDIK1L, KHDRBS1, ACVR2B-AS1, RPSA2, DPH7, ZNF672, CEP192, AKAP3, UBIAD1, TP53BP2, CCDC77, CASP9, TTK, FAM76A, PGD, TUBA1B, MTSS1,
NEB, USP5, INO80E, ACVR2A, GPI, DNASE1L2, FAM117B, ATAD2, ZNF566, CHRD, THAP8, LOC100506207, EYA3, QSOX2, SEC11C, RBBP8, LOC100506538, MADD, SP4, BMP8A, EIF4EBP1, BAZ2B, ZNF124, SOX4, MICAL2,
PRSS36, LRRCC1, MYH7B, ABCA5, TMEM128, C11orf71, ZNF292, KLHL41, ZNF559, GNAO1, BRD2, CADPS2, MACF1, HMGB2, RNPS1, DCAF11, ELMOD2, TPI1, ZNF461, ID2-AS1, IRAK1BP1, B3GNT5, ZBTB18, DOP1A, SPIN1,
FBXL4, WWOX, PLEKHJ1, HNRNPL, EID2, LOC100507501, ZNF680, CEL, RNU7-1, CAMK2N2, COL2A1, RAD1, SMPD3, EFHD2, ZNF496, LSM14A, DNAJC3-DT, KNTC1, GNG3, ZFHX3, RABL2A, ZNF253, LOC100506985, LSM14B, VPS13A,
NPPA-AS1, RTL6, PPP1R3E, ARHGAP39, N4BP2L2, DOLPP1, ZNF420, SPA17, DDC, MRPL51, NADK, THRAP3, CENPE, ATXN7L3B, MED21, RBM23, KMT5C, LYRM2, LNX2, CLSTN1, BRIX1, NECAB3, MOAP1, HDAC2, DCST1,
KIF27, FRAS1, CLBA1, PNPLA7, RAD21, WDR27, KLHL15, ANK2, REV3L, MATCAP1, SKOR1, PLEKHB1, SBK1, CREBZF, RABGAP1, NUP155, SMARCA5, RPGRIP1L, KLHL24, PRSS27, LPGAT1, POLR2K, NARF, AGO1, TNFRSF25,
PACRGL, CAMSAP1, HNRNPK, LOC730098, RALGDS, SDHAF1, H4C16, TSTD2, ZNF675, ETAA1, H2AC13, ICE1, LOC100289511, SMARCA5-AS1, TJP2, MSH2, TMEM150C, BEND3, AKT3, ULBP1, NNT, SIPA1L3, SRSF4, ZER1, RASL11B,
RELCH, ZSWIM5, TRIM9, BAG4, CUTALP, FGD3, FSD1L, LOC100287896, ELOA-AS1, DDX5, ZNF30, TIGD7, NPPA, KLHL2, WTAP, E4F1, MDC1, NLN, ZNF525, VEZF1, ETNK1, TMEM67, ARID1A, GUSBP1, DNM1L,
NIPSNAP3A, DNAJC10, ZBTB44, BLCAP, DNAH5, MED25, VPS4B, CEP72, LSM4, ZUP1, ZNF184, CLCN6, TRIM72, HMGCS1, MT1X, MICU2, TAF1A-AS1, TRIQK, RIMKLA, NUP214, GDAP1, HMGCL, MAD2L1, EHMT1, TUBA1A,
SRSF2, KPNA5, AACS, MORN3, GSE1, CLUL1, RALGAPA2, ZNF85, LRRC14, HNRNPA2B1, CENPC, ANKRD17, CELF1, WNK1, NUDT21, NUDT14, ZNF10, ZSCAN20, YPEL3, SMAD9, NXPH4, RBAKDN, PRH1-PRR4, CTCF, SYCE1L,
SNX16, LRRC69, C18orf32, FRY, FOXJ3, LRRC24, FANCE, PRP4K, H2AC15, SLC2A12, PPP1R36, PAK4, MED29, DPY19L4, RBM12B, SCARNA12, CKAP5, POLA1, CISD2, PI4K2B, MYLIP, RANBP3, PHF20L1, LOC729603, UBQLN1,
UBR7, ABLIM2, HNRNPUL2-BSCL2, SMARCAD1, CRNDE, ZBTB10, CHST5, CFAP418, CMAS, CARHSP1, RASD1, ZKSCAN2, ZNF611, MACO1, GPT2, DAXX, FRYL, METTL4, ARMC5, HSF4, TTLL5, VWA5B2, DDX11, RAB30-DT, NCOA6,
PRR4, ADCY5, EMSY, TFCP2L1, LOC148413, HSF2, MIAT, LZTFL1, KLHDC3, LINC01816, C8orf33, AKR7A2, BCOR, MKS1, KDM3A, PHOSPHO2, FLJ22184, LFNG, PHACTR4, C16orf46, BARD1, LOC100132356, SVBP, C9orf72, SMAD4,
PAF1, MIR3064, NUDC, DOC2A, TRAF3IP2-AS1, SQLE, ARMC2, EXOC3L1, RAD21-AS1, IFT140, DCAF16, ZNF620, LOC145837, ODAD1, COXFA4L2, ZFP90, IFT70A, DROSHA, COX7A2, SNX15, LIPT2, TTC21B, RBM44, H2AC17, PIPOX,
H3C10, ILF3-DT, SPAG16, MSI2, RPS6KA5, MAF1, GTF3C5, CIPC, NAA40, CHD7, YTHDF2, SLC25A29, TUBB4B, ZBED11, HAUS1, HSD17B6, VPS35, PRDM10, PRELID3A, SDR39U1, ANGEL1, ETV6, MED27, BLTP1, CCNL2,
ODAD3, NUF2, POLI, MUC6, SUDS3, CRNKL1, PITHD1, SLC35E2B, ICA1L, ZNF417, MAPK13, CPSF7, HDAC6, GOLPH3, DCAKD, CERS4, TMEM181, MYO15A, KLF11, DRC8, SLC25A34, WDSUB1, CCNL1, H2BC18, NUP58,
OARD1, LOC644961, RPA2, CABP7, TMEM234, NT5DC1, TKFC, SLC22A1, MED17, BSCL2, TBL1XR1, ELP1, TTLL7, RIBC1, BCL2L11, STAG2, TTF1, NMNAT1, DOP1B, CENPW, PHF10, C8orf82, PPM1D, DPYSL3, ZFP1,
SET, ID2, RBL2, ZNF250, DEDD2, LTB4R2, DLL3, ZNF610, MAGEF1, NELFB, CASC2, CCDC154, CDK11B, KIFC2, CEP89, NAA35, LRP6, BICRAL, ERO1B, VPS37C, RGS3, C17orf100, WASF2, OXCT1, DFFA,
ANKRD12, DCUN1D2, BRF2, PIK3C3, SUB1, ROCK1, GTF3C4, ZMYM3, UBR5, PPM1A, ZKSCAN8, H2BC12, SH3BP4, RNF138, PCNX2, SLC71A2, MNS1, FBXO8, RAB3IP, CDC5L, STIP1, DHX9, SATB2, CIDEB, PSMB2,
VPS52, ROM1, RETREG1, ZNF48, TUT1, LOC150776, CCDC87, SCAI, SFPQ, PLPBP, LOC100506127, PLEKHG5, MTCL3, HERC2P10, DZANK1, CELA2B, BUD13, EXD2, ZBTB26, KIAA0232, LOC399491, H2BC13, BORCS5, TARS1, BTBD3,
RAD23B, ZNF268, SESTD1, MIR4741, MAPRE2, PARP1, DEK, TRAPPC3, BICDL1, TTC32, NNAT, GTF2A1, REV1, DCST2, DLL4, FAM111B, HOOK1, BRD7, ENO2, HNRNPR, ZNF559-ZNF177, ADGRV1, KANSL1, MIR3605, SCAF8,
ARID4B, USF2, ZNF706, BROX, RCOR2, MTMR7, UBN1, GUSBP4, ASF1B, PBX1, FAM161A, ADPRS, THUMPD1, LINC01431, AHI1, PRDM15, WDR7, PDE5A, PDSS2, CCNP, RRN3, PHPT1, WASF1, TOGARAM1, CNOT1,
FRS3, USP49, MTURN, TAF6L, KIAA1958, RAB11B, MSH6, PARP11, TSLIG1, LUC7L, C5orf34, TCF12, OFD1, CYB5R5, PEX5, FUS, PKP4, GLUL, PRPF4, LIN52, RNF20, SCOC, ASPRV1, BRMS1L, PHF3,
EXD3, GFOD3P, PNMA1, DPP3, IFT38, ARGLU1, ZFR, LOC100287497, GNAQ, SLC7A1, H2BC20P, ENY2, ZNF3, SEPSECS, RSPH1, CYB5A, TXNDC16, RCAN3, KLC1, NPAT, CDK11A, HDAC1, PPT1, FHDC1, LOC81691,
PSD, ZBTB14, FBXO32, YEATS2, LARP1B, RBPJ, GPD2, FBXW2, NHS, NT5M, ISCA1, RSPH4A, CNOT6L, USPL1, WDR24, CCDC81, MFN2, ALKBH6, GDI1, PCBP1-AS1, DYNLT2B, BCLAF1, BSN, AFG2A, FAM184A,
NFATC3, GOLT1B, SP3, INTS2, PLPP5, KIF18A, RIF1, ZNF776, TSPAN9, UBXN11, LOC729088, MMP11, PEX11G, DNAJC6, C2orf15, RBMX, SARS2, PSIP1, ATP2A3, ZBED5-AS1, LOC389765, URI1, TCP10L, WBP11, MNAT1,
FBXO43, KATNA1, PEX10, CASTOR3P, LINC01003, BRICD5, NARS2, DLX2, RPGR, MT1E, SLCO3A1, ZNF81, CCDC91, UBALD2, HMGN3, EXTL3, MCUR1, NDE1, SLC9B1, ZC3H6, STXBP5L, LOC100506639, ZMYM6, CFAP70, CEP97,
CFAP61, PHC2, NCAPD3, SEPSECS-DT, JAM3, RBM4, SNX29, NINL, AGBL2, CTXN1, ZCCHC14, PAN2, ZNF821, NONO, CD24, LOC731605, E2F2, KDM1B, EFCAB7, CCDC14, CDCA5, OPA1, HSP90AA1, ZNF407, HNRNPUL2,
SUPT5H, NDRG1, RUMY4, TINF2, PPP1R21, AK8, NTHL1, PRKRA, ADPRHL1, SPSB3, RBM14, LRRC37A4P, SLC9A3-OT1, TBR1, PDPK1, ERFE, UBXN7, RAB3B, FOXO4, PIH1D2, RGL3, TIPE1, TMTC4, UCK1, SMC1A,
DHX40, AP5M1, RRAGC, RSRP1, UNC79, CENPBD1P, PTMS, STXBP5-AS1, RAB14, ABHD17B, KAT8, ZNF396, FAAP24, TRAPPC9, PPP1R8, MYO7A, UBXN4, SMG1P5, SZRD1, RARS2, RNF34, ZBTB1, FOXK2, ABT1, FANCL,
CEBPG, ACTL6A, PFKFB2, ZNF227, CEP57L1, MFSD6, PKD1P1, SYP, APOLD1, ADSS1, HSD11B2, NIPSNAP2, LPIN2, GSDMA, AP3M2, CCR10, GCA, FLJ13224, CCDC191, DENND1A, CDK10, LINC00662, CNST, DNAI7, ZNF34,
PHOSPHO2-KLHL23, NAPB, FADS1, ZNF431, KMT2B, LINC00294, TRAPPC8, LINC01134, CEP70, ZSCAN9, NECAP1, HSDL1, SPTB, TIMELESS, CDKAL1, AFG3L1P, LCK, GTSE1-DT, ECI1, ARL6, IFT70B, AASDH, FOXH1, CCDC88C, XRN2,
ZNF221, FAM234B, WDR70, SMPD5, CCT5, SMAP2, MIR4639, RMI2, WDR62, NCR3LG1, TRIM37, INPP5B, CAPS2, DLGAP5, N4BP2, ZNF252P, C1orf198, DYNLT1, NPC1L1, OTUD3, PRKDC, MAP2, ZNF300, LSM1, ZC3H18,
ELAPOR1, ZNF551, RBM39, MEX3B, BSX, TMEFF1, ZNF669, WDR90, PNISR, RUFY3, MIR3153, ZNF7, TBPL1, TUBB2B, AGO4, ECT2, ZNF653, MEGF9, HCFC1, NXF1, ELOA, FBXO21, PDK3, NSD2, GLS2,
MAP3K4, BAG5, KLHL23, RFWD3, MANEA, ZMYND8, DCUN1D4, TUBGCP3, C12orf57, MEIOB, TLCD3B, BCAS3, CELSR3, NUP133, EGLN3, ZBTB3, AHDC1, IST1, PTP4A2, EID3, ANKRD27, PELI2, WNK2, CPEB3, ASF1A,
IGFBP2, DCAF7, TMEM198, LOC100506083, CKB, GTPBP2, ZBTB8A, SRD5A1, CEP44, ZNF696, NFIB, MAPK8IP1, ZNF766, SP2, TOB1-AS1, TNKS2-DT, BTF3L4, ARRDC1-AS1, LOC100653247, XRCC5, BRME1, GRIPAP1, IMPA1, TMEM121B, SPAST,
TSG101, ATPSCKMT, TESMIN, NUMA1, WFIKKN1, PBRM1, ZBTB24, SIRT2, TUBG1, ZNF407-AS1, UST, ZNF480, LCA5, PCNA, DCDC2B, CBX3, RIC8B, ZNF565, HIRIP3, GPR137C, TMEM107, ZNF430, MSMP, ORC4, PIAS3,
SAMD15, ZNF506, LOC100129215, ZNF527, AGTPBP1, DNAJC24, GPATCH2, ZC2HC1C, TPRG1L, RBM4B, SCG2, DNAAF3, NEURL1B, MED14, INKA2, ENDOG, DHX15, GAPDHS, PCNA-AS1, ANKRD19P, CDC7, CKS2, RBM14-RBM4, PPP1R16A, SGTB,
PDXDC2P, UCP3, RFX3, GABARAPL2, KATNAL2, TAS1R3, GPATCH1, SS18L1, LAPTM4B, ZNF235, CRSP8P, KIF24, AGAP1, NAV2, EPOR, TSNARE1, SMAP1, FYN, LARP7, NGDN, SIX1, PRPF39, VIRMA, MCF2L, MLF2,
ATG13, ZDHHC21, ADAT1, TBCCD1, SNW1, NUAK1, DLGAP3, SNORD37, UBR3, CIMIP2A, TMEM51, C11orf16, KDM7A, EOLA2-DT, SPTSSA, TOR2A, ZNF544, KIDINS220, ANKRD10, CAPNS1, CRTC1, AUH, TRNAU1AP, EML5, MED12L,
CCDC148, KAT7, CDCA7L, NOTCH4, KCTD3, H1-10, KDM1A, LRRC46, PKD1, ING5, PACS2, RUNDC1, ZNF324, UBE2K, SUPT16H, CRAMP1, RBM38, FMO5, ZMYND19, ZNF876P, CELF3, NKIRAS2, SCARNA10, TOP2A, CKMT2,
RSF1, SCLT1, SF3B1, SLC12A5, RPP21, PLXNA2, MAP3K14, LINC00926, NRN1L, FGFR1OP2, ILRUN, HAGH, VEGFB, ANKS1A, ZNF397, COQ10A, OTULIN, RUNDC3A, ATXN7L3, KBTBD4, FUBP1, ELAPOR2, TTC41P, MICAL1, UBE2E3,
GJA9, ZNF529, KCNH2, SLC25A27, PTP4A3, PKNOX1, PSMA3-AS1, GSK3B, NDC80, C2CD3, INTS8, FAM171B, CCDC88B, E2F1, MIR600HG, FHAD1, FBXL16, TMEM44-AS1, MAP6D1, BAG6, FBXL3, STAB2, E2F3, SOX13, MED10,
TBC1D8, SURF6, H2AC12, DPM2, LOC645513, NUDT16L1, BCL2, FGD4, GSTZ1, GFI1, SMG9, IFT81, GPR62, CDK8, CCDC181, TRIM39-RPP21, ABCA3, RGP1, DUSP22, IQCK, RAD52, SLC25A25, ADIPOR2, KMT2A, PAM,
TCF19, ZSCAN12, HUWE1, NPDC1, SCAMP1, PHOX2A, TMEM50A, MCM9, PPP1R26, LCORL, TFDP2, HCG25, LOC100291105, SPACA9, FARP2, FBXL14, PLEKHM2, RANBP2, SYCE2, KIZ, HOXB3, ATG4D, LOC100507306, DYNLT2, MMUT,
CNIH2, ZNF141, ATP6V1G2, ERI2, PLS1, LDB3, H1-10-AS1, RAET1K, GRIN1, EPM2A, GLE1, UNG, MIR5047, VCF1, BACE1, TEC, HMGB3, BBS7, LOC100505932, CPSF3, SELENOP, PXMP4, OVOL3, SCML2, POMT2,
LUC7L3, MIP, SYN1, PAXBP1-AS1, ARHGEF10, ZNF160, SCAPER, DYNLL2, CARMIL3, CEP68, LOC100270804, ONECUT2, LINC01089, ATAT1, VMAC, TAPT1-AS1, TAPT1, FBXW7, PSMD8, KLHL28, AP1G1, ZNF236, SCARNA13, BBS1, RGS16,
NDUFAF6, NELFA, IFT122, PAXBP1, SYF2, MIR7-1, SLC25A36, RAB28, ZNF688, MAML3, GUSBP15, PANK4, SLC30A9, SMARCC1, PBX3, FBXO42, IQCH, SAMTOR, ZNF177, PCGF5, WDR5B, RAPGEF4, B4GALNT3, YWHAZ, GRIK5,
HTATIP2, ZNF772, MACROD2, SFT2D3, KAT6B, KIF4A, CHRNB2, TSR2, MAMDC4, CNTRL, RNF32-DT, MIMS2, HCN3, USP28, TSEN54, MROH1, TFAP4, C9orf40, KIF5A, DEPDC1, HECA, ADAM22, ZMYM4, LOC286190, RECQL4,
YARS1, ATP6V1D, USP11, CEP83-DT, LOC100505666, RAB40C, UNK, PTBP3, NR6A1, ABL1, ESCO1, DMPK, MIR548AA1, NT5C1B-RDH14, RERE, NOL9, ULK1, PARN, IL18BP, TSHZ1, COX6A1, SYT11, ITGB3BP, SHPRH, SSX2IP,
PNRC2, USP12, LINC01140, ACAA2, KRAS, ZNF646, FBXO33, MRPL57, FANCA, PLK4, KANSL1-AS1, STXBP1, RAB26, IL17RB, FBXL8, CIART, DDB1

Gene set: COR-L88
disease: carcinoma, lung small cell (Cell Line Ontology, CLO_0002594)
